Organism: Mus musculus
Source: Gene Ontology annotations
Aspect: molecular function
Evidence codes: IEA electronic annotation; IPI physical interaction; ISO sequence orthology

Genes annotated directly (2):
- Tubb3 (tubulin, beta 3 class III): enables, IPI with Unc5c PMID:28483977; IEA; ISO
- Dscam (DS cell adhesion molecule): enables, IPI with Unc5c PMID:22685302; IEA; ISO

GO term: netrin receptor binding
Binding to a netrin receptor.
Identifier: GO:1990890
Parent terms: is a signaling receptor binding
